establishment of monopolar cell polarity
Homo sapiens, miEAA, miRPathDB GO Biological process mature

microRNAs (7):
- hsa-miR-133a-3p
- hsa-miR-133a-5p
- hsa-miR-133b
- hsa-miR-185-5p
- hsa-miR-200b-3p
- hsa-miR-200c-3p
- hsa-miR-92a-2-5p
